Organism: Mus musculus
Source: miEAA, miRWalk GO mature

microRNAs (9):
mmu-miR-362-5p, mmu-miR-340-5p, mmu-miR-122-5p, mmu-miR-26a-5p, mmu-miR-34b-5p, mmu-miR-24-3p, mmu-miR-27b-3p, mmu-miR-30e-5p, mmu-miR-223-3p

microRNA set: GO0003211 cardiac ventricle formation
